Gene list: Widespread Chronic Pain
Species: Homo sapiens
Database: Harmonizome dataset DisGeNET Gene-Disease Associations
Link: https://www.disgenet.org/browser/0/1/0/C3178789
Set type: disease
Association: gene-disease associations curated from genetic association studies
Measurement: genetic association by data aggregation from genome-wide association and other genetic association studies

Genes (19):
TWIST1 ZNF35 ACR CRHBP COMT MC2R CLU SCN9A CP GCH1 SERPINA6 OPRM1 HTR2A POMC CSF2 LAMC2 DRD3 CCT5 ATPSCKMT
